Organism: Homo sapiens
Source: miEAA, NPInter mature

microRNAs (61):
hsa-miR-106a-3p, hsa-miR-1228-3p, hsa-miR-1297, hsa-miR-1302, hsa-miR-137-3p, hsa-miR-1469, hsa-miR-15a-3p, hsa-miR-1827, hsa-miR-183-3p, hsa-miR-1972, hsa-miR-19a-3p, hsa-miR-217-5p, hsa-miR-221-3p, hsa-miR-24-2-5p, hsa-miR-26a-2-3p, hsa-miR-26b-3p, hsa-miR-302a-3p, hsa-miR-302b-3p, hsa-miR-302c-3p, hsa-miR-302d-3p, hsa-miR-302e, hsa-miR-30b-3p, hsa-miR-3143, hsa-miR-3163, hsa-miR-3178,
hsa-miR-3187-3p, hsa-miR-34a-3p, hsa-miR-362-3p, hsa-miR-367-3p, hsa-miR-369-3p, hsa-miR-372-3p, hsa-miR-373-3p, hsa-miR-374a-3p, hsa-miR-374b-3p, hsa-miR-410-3p, hsa-miR-4260, hsa-miR-4263, hsa-miR-450b-3p, hsa-miR-455-3p, hsa-miR-500a-3p, hsa-miR-500b-5p, hsa-miR-511-5p, hsa-miR-513a-3p, hsa-miR-520a-3p, hsa-miR-520b-3p, hsa-miR-520c-3p, hsa-miR-520d-3p, hsa-miR-520e-3p, hsa-miR-520f-3p, hsa-miR-524-3p,
hsa-miR-541-3p, hsa-miR-548b-3p, hsa-miR-568, hsa-miR-576-3p, hsa-miR-582-3p, hsa-miR-616-3p, hsa-miR-621, hsa-miR-649, hsa-miR-654-3p, hsa-miR-664a-3p, hsa-miR-769-3p

microRNA set: POLK
